Organism: Homo sapiens
Source: Rat Genome Database disease ontology annotations
Evidence codes: EXP inferred from experiment; IAGP association of genotype and phenotype; IEP expression pattern; IMP mutant phenotype; ISO sequence orthology

Genes annotated directly (16):
- ALB (albumin): EXP from CTD PMID:10916085
- CCL1 (C-C motif chemokine ligand 1): EXP from CTD PMID:10385480
- CCL11 (C-C motif chemokine ligand 11): IEP PMID:21952467
- CCL2 (C-C motif chemokine ligand 2): EXP from CTD PMID:10385480
- CCL7 (C-C motif chemokine ligand 7): EXP from CTD PMID:10385480
- CD46 (CD46 molecule): IAGP from ClinVar
- CLCN5 (Cl-/H+ antiporter 5): IAGP from ClinVar
- CRP (C-reactive protein): EXP from CTD PMID:17014549; ISO PMID:21383672 | onset, IMP PMID:21383672
- CYP2C9 (cytochrome P450 family 2 subfamily C member 9): EXP from CTD PMID:19814645
- CYP2D6 (cytochrome P450 family 2 subfamily D member 6 (gene/pseudogene)): EXP from CTD PMID:19814645
- DCN (decorin): EXP from CTD PMID:16005714
- NGF (nerve growth factor): EXP from CTD PMID:16889433
- REN (renin): IAGP from ClinVar
- RNLS (renalase, FAD dependent amine oxidase): ISO PMID:24022426
- THBS1 (thrombospondin 1): EXP from CTD PMID:16005714
- XDH (xanthine dehydrogenase): ISO PMID:15933230

Further genes annotated to more specific terms (34):
- HMOX1 (heme oxygenase 1)
- AMBP (alpha-1-microglobulin/bikunin precursor)
- HNF1B (HNF1 homeobox B)
- RETN (resistin)
- RBP4 (retinol binding protein 4)
- PIM1 (Pim-1 proto-oncogene, serine/threonine kinase)
- HLA-DRB1 (major histocompatibility complex, class II, DR beta 1)
- MUC1 (mucin 1, cell surface associated)
- CXCR1 (C-X-C motif chemokine receptor 1)
- SET (SET nuclear proto-oncogene)
- TLR1 (toll like receptor 1)
- ALX4 (ALX homeobox 4)
- BMP7 (bone morphogenetic protein 7)
- CYB5A (cytochrome b5 type A)
- HLA-DQA1 (major histocompatibility complex, class II, DQ alpha 1)
- NFE2L2 (NFE2 like bZIP transcription factor 2)
- EDN1 (endothelin 1)
- CALCA (calcitonin related polypeptide alpha)
- TLR2 (toll like receptor 2)
- TP53 (tumor protein p53)
- FAN1 (FANCD2 and FANCI associated nuclease 1)
- CXCL8 (C-X-C motif chemokine ligand 8)
- CFB (complement factor B)
- IL1RN (interleukin 1 receptor antagonist)
- B2M (beta-2-microglobulin)
- IL3 (interleukin 3)
- APOA1 (apolipoprotein A1)
- EPS8 (EGFR pathway substrate 8, signaling adaptor)
- ACE (angiotensin I converting enzyme)
- HLA-DQB1 (major histocompatibility complex, class II, DQ beta 1)
- SHANK3 (SH3 and multiple ankyrin repeat domains 3)
- TLR4 (toll like receptor 4)
- PGF (placental growth factor)
- CXCR2 (C-X-C motif chemokine receptor 2)

Disease: interstitial nephritis
Inflammation of the interstitial tissue of the kidney. This term is generally used for primary inflammation of KIDNEY TUBULES and/or surrounding interstitium. For primary inflammation of glomerular interstitium, see GLOMERULONEPHRITIS. Infiltration of the inflammatory cells into the interstitial compartment results in EDEMA, increased spaces between the tubules, and tubular renal dysfunction.
Identifier: DOID:1063
Synonyms: interstitial nephritides; renal tubulo-interstitial disease; tubulointerstitial nephritides; tubulointerstitial nephritis
Parent terms: is a nephritis
Child terms with annotated genes: karyomegalic interstitial nephritis (1); pyelonephritis (23); Balkan nephropathy (1); Chronic Tubulointerstitial Nephropathy (4); Megalocytic Interstitial Nephritis (1); Tubulointerstitial Nephritis and Uveitis (5); Acute Tubulointerstitial Nephritis (4); Granulomatous Interstitial Nephritis (1)
